Set: PMC6206098-41467 2018 6526 MOESM8 ESM.xlsx-SGs nonSGs 2X Down In The three-Unnamed 0
Species: Homo sapiens
Database: Enrichr library Rummagene signatures
Study: PMC6206098
Set type: gene sets mined from supplementary tables of open-access papers
Resource: https://rummagene.com/

Labelled down (138):
- TACC3 (transforming acidic coiled-coil containing protein 3)
- UBE2S (ubiquitin conjugating enzyme E2 S)
- NDC80 (NDC80 kinetochore complex component)
- MCL1 (MCL1 apoptosis regulator, BCL2 family member)
- SPC24 (SPC24 component of NDC80 kinetochore complex)
- FBXO5 (F-box protein 5)
- DEPDC1 (DEP domain containing 1)
- TUBD1 (tubulin delta 1)
- TUBE1 (tubulin epsilon 1)
- CDC20 (cell division cycle 20)
- USP28 (ubiquitin specific peptidase 28)
- HAUS4 (HAUS augmin like complex subunit 4)
- MCM5 (minichromosome maintenance complex component 5)
- BUB1B (BUB1 mitotic checkpoint serine/threonine kinase B)
- EXOSC8 (exosome component 8)
- RCC1 (regulator of chromosome condensation 1)
- SLC7A11 (solute carrier family 7 member 11)
- KIF11 (kinesin family member 11)
- HAUS1 (HAUS augmin like complex subunit 1)
- MCM2 (minichromosome maintenance complex component 2)
- BRCA2 (BRCA2 DNA repair associated)
- RAD21 (RAD21 cohesin complex component)
- HROB (homologous recombination factor with OB-fold)
- MID1IP1 (MID1 interacting protein 1)
- PRIM1 (DNA primase subunit 1)
- CENPC (centromere protein C)
- PLK1 (polo like kinase 1)
- CEP57 (centrosomal protein 57)
- PPP1R35 (protein phosphatase 1 regulatory subunit 35)
- KIF23 (kinesin family member 23)
- NCAPD2 (non-SMC condensin I complex subunit D2)
- NCAPH (non-SMC condensin I complex subunit H)
- NUF2 (NUF2 component of NDC80 kinetochore complex)
- COQ3 (coenzyme Q3, methyltransferase)
- CHEK2 (checkpoint kinase 2)
- BCL2 (BCL2 apoptosis regulator)
- MED30 (mediator complex subunit 30)
- RPA3 (replication protein A3)
- SMC4 (structural maintenance of chromosomes 4)
- SHMT2 (serine hydroxymethyltransferase 2)
- CCNA2 (cyclin A2)
- CENPW (centromere protein W)
- CEBPA (CCAAT enhancer binding protein alpha)
- HAUS8 (HAUS augmin like complex subunit 8)
- TPX2 (TPX2 microtubule nucleation factor)
- SCD (stearoyl-CoA desaturase)
- CKAP5 (cytoskeleton associated protein 5)
- STIL (STIL centriolar assembly protein)
- RUMY1 (regulator of UNG2 and MKLN1 interacting yippee protein 1)
- SPAG5 (sperm associated antigen 5)
- CEP55 (centrosomal protein 55)
- POLR1H (RNA polymerase I subunit H)
- HMGB1 (high mobility group box 1)
- RFC4 (replication factor C subunit 4)
- GATA2 (GATA binding protein 2)
- KIF18A (kinesin family member 18A)
- HMGCS1 (3-hydroxy-3-methylglutaryl-CoA synthase 1)
- AURKB (aurora kinase B)
- IRAK1BP1 (interleukin 1 receptor associated kinase 1 binding protein 1)
- TLE3 (TLE family member 3, transcriptional corepressor)
- NRF1 (nuclear respiratory factor 1)
- INCENP (inner centromere protein)
- MIS18BP1 (MIS18 binding protein 1)
- TICRR (TOPBP1 interacting checkpoint and replication regulator)
- CDC45 (cell division cycle 45)
- SNAPC1 (small nuclear RNA activating complex polypeptide 1)
- NARS2 (asparaginyl-tRNA synthetase 2, mitochondrial)
- PRC1 (protein regulator of cytokinesis 1)
- SKA1 (spindle and kinetochore associated complex subunit 1)
- KNL1 (kinetochore scaffold 1)
- BCL11A (BCL11 transcription factor A)
- KNTC1 (kinetochore associated 1)
- DCPS (decapping enzyme, scavenger)
- RACGAP1 (Rac GTPase activating protein 1)
- H2BC18 (H2B clustered histone 18)
- KIF15 (kinesin family member 15)
- WEE1 (WEE1 G2 checkpoint kinase)
- MVK (mevalonate kinase)
- FASN (fatty acid synthase)
- TIMELESS (timeless circadian regulator)
- HJURP (Holliday junction recognition protein)
- BUD13 (BUD13 spliceosome associated protein)
- MIOS (meiosis regulator for oocyte development)
- GAS2L3 (growth arrest specific 2 like 3)
- NR2C2AP (nuclear receptor 2C2 associated protein)
- PLK4 (polo like kinase 4)
- LSM11 (LSM11, U7 small nuclear RNA associated)
- NCAPG (non-SMC condensin I complex subunit G)
- SPC25 (SPC25 component of NDC80 kinetochore complex)
- HMGCR (3-hydroxy-3-methylglutaryl-CoA reductase)
- BORA (BORA aurora kinase A activator)
- SUV39H1 (SUV39H1 histone lysine methyltransferase)
- MCM3 (minichromosome maintenance complex component 3)
- CENPE (centromere protein E)
- MDC1 (mediator of DNA damage checkpoint 1)
- RUMY4 (RUMY family member 4)
- SSRP1 (structure specific recognition protein 1)
- AURKA (aurora kinase A)
- PCDH18 (protocadherin 18)
- NSMCE4A (NSE4A component of SMC5/6 complex)
- LIN9 (lin-9 DREAM MuvB core complex component)
- GEMIN2 (gem nuclear organelle associated protein 2)
- NAF1 (nuclear assembly factor 1 ribonucleoprotein)
- SMC3 (structural maintenance of chromosomes 3)
- MCM7 (minichromosome maintenance complex component 7)
- MYB (MYB proto-oncogene, transcription factor)
- SKA3 (spindle and kinetochore associated complex subunit 3)
- RBMX (RNA binding motif protein X-linked)
- ATL2 (atlastin GTPase 2)
- TRIP13 (thyroid hormone receptor interactor 13)
- LIG3 (DNA ligase 3)
- SCML2 (Scm polycomb group protein like 2)
- GINS1 (GINS complex subunit 1)
- CDK1 (cyclin dependent kinase 1)
- HSD17B11 (hydroxysteroid 17-beta dehydrogenase 11)
- MCM6 (minichromosome maintenance complex component 6)
- TEDC1 (tubulin epsilon and delta complex 1)
- FANCI (FA complementation group I)
- FDPS (farnesyl diphosphate synthase)
- KIF20A (kinesin family member 20A)
- NAE1 (NEDD8 activating enzyme E1 subunit 1)
- ECT2 (epithelial cell transforming 2)
- CENPA (centromere protein A)
- H2AX (H2A.X variant histone)
- CSE1L (chromosome segregation 1 like)
- KPNA2 (karyopherin subunit alpha 2)
- TTK (TTK protein kinase)
- RUMY2 (RUMY family member 2)
- BIRC5 (baculoviral IAP repeat containing 5)
- RAB38 (RAB38, member RAS oncogene family)
- TOP2A (DNA topoisomerase II alpha)
- HMBS (hydroxymethylbilane synthase)
- SNRPD1 (small nuclear ribonucleoprotein D1 polypeptide)
- RUMY3 (RUMY family member 3)
- LRR1 (leucine rich repeat protein 1)
- ACTL6A (actin like 6A)
- CIP2A (cellular inhibitor of PP2A)
- DSCC1 (DNA replication and sister chromatid cohesion 1)
